Organism: Homo sapiens
Source: Enrichr library Orphanet Augmented 2021
Set type: genes associated with a disease
Resource: http://www.orphadata.org/

Genes (101):
- ZNF112 (zinc finger protein 112)
- OBSL1 (obscurin like cytoskeletal adaptor 1)
- SYDE1 (synapse defective Rho GTPase activating protein 1)
- NES (nestin)
- DAB2IP (DAB2 interacting protein)
- TNS2 (tensin 2)
- KIRREL1 (kirre like nephrin family adhesion molecule 1)
- DAG1 (dystroglycan 1)
- RBFOX2 (RNA binding fox-1 homolog 2)
- DDAH1 (dimethylarginine dimethylaminohydrolase 1)
- MPDZ (multiple PDZ domain crumbs cell polarity complex component)
- WWTR1 (WW domain containing transcription regulator 1)
- CCND1 (cyclin D1)
- GNA11 (G protein subunit alpha 11)
- NECTIN2 (nectin cell adhesion molecule 2)
- EGFR (epidermal growth factor receptor)
- PRRG1 (proline rich and Gla domain 1)
- YAP1 (Yes1 associated transcriptional regulator)
- LAMC1 (laminin subunit gamma 1)
- COL12A1 (collagen type XII alpha 1 chain)
- PTPRF (protein tyrosine phosphatase receptor type F)
- S100A16 (S100 calcium binding protein A16)
- GNG12 (G protein subunit gamma 12)
- BOK (BCL2 family apoptosis regulator BOK)
- CASKIN2 (CASK interacting protein 2)
- COL4A2 (collagen type IV alpha 2 chain)
- PTPRU (protein tyrosine phosphatase receptor type U)
- DOCK1 (dedicator of cytokinesis 1)
- PARD3B (par-3 family cell polarity regulator beta)
- ASAP2 (ArfGAP with SH3 domain, ankyrin repeat and PH domain 2)
- SNX7 (sorting nexin 7)
- LAMB1 (laminin subunit beta 1)
- PLPP3 (phospholipid phosphatase 3)
- ANTXR1 (ANTXR cell adhesion molecule 1)
- CAP2 (cyclase associated actin cytoskeleton regulatory protein 2)
- TEAD3 (TEA domain transcription factor 3)
- LIMCH1 (LIM and calponin homology domains 1)
- LAMB2 (laminin subunit beta 2)
- ITGB5 (integrin subunit beta 5)
- SMARCA1 (SNF2 related chromatin remodeling ATPase 1)
- PTGFRN (prostaglandin F2 receptor inhibitor)
- CTNNA1 (catenin alpha 1)
- RND3 (Rho family GTPase 3)
- CDC42BPA (CDC42 binding protein kinase alpha)
- CDC42BPB (CDC42 binding protein kinase beta)
- PARVA (parvin alpha)
- CDC42EP1 (CDC42 effector protein 1)
- FKBP9 (FKBP prolyl isomerase 9)
- NCKAP1 (NCK associated protein 1)
- TEAD1 (TEA domain transcription factor 1)
- PALLD (palladin, cytoskeletal associated protein)
- RHBDF1 (rhomboid 5 homolog 1)
- HSPG2 (heparan sulfate proteoglycan 2)
- ARHGEF17 (Rho guanine nucleotide exchange factor 17)
- NR2F2 (nuclear receptor subfamily 2 group F member 2)
- CD276 (CD276 molecule)
- CDR2L (cerebellar degeneration related protein 2 like)
- FAM114A1 (family with sequence similarity 114 member A1)
- TEAD2 (TEA domain transcription factor 2)
- CCN1 (cellular communication network factor 1)
- BCAR1 (BCAR1 scaffold protein, Cas family member)
- HTRA1 (HtrA serine peptidase 1)
- SCARA3 (scavenger receptor class A member 3)
- CTTN (cortactin)
- PXDC1 (PX domain containing 1)
- FSTL1 (follistatin like 1)
- CTNND1 (catenin delta 1)
- TJP1 (tight junction protein 1)
- LRIG3 (leucine rich repeats and immunoglobulin like domains 3)
- CAVIN1 (caveolae associated protein 1)
- GPC1 (glypican 1)
- DENND2B (DENN domain containing 2B)
- PTPN21 (protein tyrosine phosphatase non-receptor type 21)
- GPX8 (glutathione peroxidase 8 (putative))
- CEP170B (centrosomal protein 170B)
- TPM1 (tropomyosin 1)
- SEPTIN10 (septin 10)
- CALD1 (caldesmon 1)
- ADCY6 (adenylate cyclase 6)
- SH3D19 (SH3 domain containing 19)
- SNX33 (sorting nexin 33)
- LAMA5 (laminin subunit alpha 5)
- EPHA2 (EPH receptor A2)
- RAPH1 (Ras association (RalGDS/AF-6) and pleckstrin homology domains 1)
- COL6A1 (collagen type VI alpha 1 chain)
- SH3PXD2B (SH3 and PX domains 2B)
- SH3BP4 (SH3 domain binding protein 4)
- UACA (uveal autoantigen with coiled-coil domains and ankyrin repeats)
- RAI14 (retinoic acid induced 14)
- CHST3 (carbohydrate sulfotransferase 3)
- AMOTL2 (angiomotin like 2)
- TBC1D16 (TBC1 domain family member 16)
- FKBP10 (FKBP prolyl isomerase 10)
- TSPAN9 (tetraspanin 9)
- PPIC (peptidylprolyl isomerase C)
- UNC13B (unc-13 homolog B)
- CCN2 (cellular communication network factor 2)
- FN1 (fibronectin 1)
- CNOT12 (CCR4-NOT transcription complex subunit 12)
- PLS3 (plastin 3)
- EPB41L1 (erythrocyte membrane protein band 4.1 like 1)

Gene list: Pierson syndrome ORPHA:2670
